Organism: Sus scrofa
Source: Gene Ontology annotations
Aspect: cellular component
Evidence codes: IEA electronic annotation

Genes annotated directly (2):
- DPH2 (diphthamide biosynthesis 2): part of, IEA
- DPH1 (diphthamide biosynthesis 1): part of, IEA

GO term: 2-(3-amino-3-carboxypropyl)histidine synthase complex
A protein complex capable of catalysing the transfer of the 3-amino-3-carboxypropyl group from S-adenosyl-L-methionine (SAM) to the histidine residue of translation elongation factor 2 (EF2), which is the first step in the biosynthesis of diphthamide. The complex is a Dph2 homodimer in archaea and a Dph1-Dph2 heterodimer in eukaryotes.
Identifier: GO:0120513
Synonyms: Dph1-Dph2 complex
Parent terms: is a transferase complex
